Organism: Homo sapiens
Source: Enrichr library DisGeNET
Set type: genes associated with a disease
Resource: https://www.disgenet.org

Genes (24):
- ADAMTS13 (ADAM metallopeptidase with thrombospondin type 1 motif 13)
- AMACR (alpha-methylacyl-CoA racemase)
- ATP6AP1 (ATPase H+ transporting accessory protein 1)
- ATP7A (ATPase copper transporting alpha)
- CDAN1 (codanin 1)
- G6PD (glucose-6-phosphate dehydrogenase)
- GALK1 (galactokinase 1)
- JAG1 (jagged canonical Notch ligand 1)
- MPV17 (mitochondrial inner membrane protein MPV17)
- NPC1 (NPC intracellular cholesterol transporter 1)
- NPC2 (NPC intracellular cholesterol transporter 2)
- PEPD (peptidase D)
- PEX1 (peroxisomal biogenesis factor 1)
- PEX3 (peroxisomal biogenesis factor 3)
- PKLR (pyruvate kinase L/R)
- POU1F1 (POU class 1 homeobox 1)
- RNU4ATAC (RNA, U4atac small nuclear)
- SMPD1 (sphingomyelin phosphodiesterase 1)
- TBX19 (T-box transcription factor 19)
- TREX1 (three prime repair exonuclease 1)
- TRHR (thyrotropin releasing hormone receptor)
- UGT1A1 (UDP glucuronosyltransferase family 1 member A1)
- UTP4 (UTP4 small subunit processome component)
- VMA22 (vacuolar ATPase assembly factor VMA22)

Set: Prolonged neonatal jaundice
